Organism: Homo sapiens
Source: DSigDB
Evidence: PubChem bioassay activity

Targets (1):
- GSTO1 (glutathione S-transferase omega 1)

Compound: 8-(3-Methoxybenzyloxy)caffeine
